HOXA2 (homeobox A2)
Homo sapiens, ChEA3 tissue library, other lower GI

Content: genes co-expressed with the factor in samples of this tissue

Co-expressed genes (300):
OR7E162P, YY2, DPPA2, AC078899.1, AC098824.6, RPS12P5, BNIP3P42, ZNF184, RP11-473O4.1, RP11-168J18.6, RP11-204C16.4, CYP2AB1P, OR1B1, RP11-548K12.12, FAM231A, FAM231C, RP11-312J18.3, SS18L2P1, CTB-147C22.3, UCP1, YWHAZP2, HSP90AB6P, KRT8P13, CHCHD2P9, RP5-947P14.2,
BPIFB2, ST6GALNAC3, PMS2P6, AC009362.2, RP11-535M15.2, ANGPTL8, RP11-289K10.1, KLF11, PTPDC1, PJVK, ZNF502, NRADDP, ZNF229, RNF139, MARCKS, ZFP1, ZNF732, ZNF85, RP11-152C15.1, DOK6, EBF3, PLAAT5, VN1R1, EPM2AIP1, OR51E1,
RPL31P12, KIAA1586, TIGD7, ZNF624, SPP2, B3GLCT, SYN3, HIGD1C, SAMTOR, HFM1, ZNF385D, AC008565.1, RP11-111F16.2, ZNF300, HECTD2, RALGPS2, C18orf63, DCK, SERTAD4, AC008914.1, ZNF25, ELOVL4, IMPACT, ZC3HAV1L, PLK4,
HS6ST2, SUZ12, RNF146, RDH14, GAS2, LZTFL1, RPSAP47, RP11-668G10.2, POGLUT3, RP11-395P16.1, ZNF354C, GCFC2, MTND1P8, VN1R12P, PDIK1L, C4orf46, NAP1L3, RFTN2, DNAJB4, OGN, ZFP69B, DCUN1D4, RCBTB2, NLGN1, ZNF627,
SMAD5, PGBD1, NECAB1, MTFR2, MIB1, PIGK, C18orf54, KLHL4, ZNF112, PGAP1, RAD21, NOVA1, RPS15AP5, SCN2A, MBLAC2, ZNF711, CYYR1, LRRC52, C2orf42, MYBL1, NUDT4, KLHDC1, RNF111, CCNA2, CPSF6,
TMEM170B, PNRC2, NUDT21, SLC39A10, SET, ZNF730, PPP1R12A, DTL, INTS6L, RMP64, RBPJ, MEX3C, DCAF16, CDC7, RBM20, ARL6, TRPC3, NEDD1, KLRF1, MBOAT2, XPO1, PPP4R4, MTX3, TTK, TNPO1,
ABCE1, CCNJ, SLC22A15, TMEM168, ZSCAN12, PPP6C, CNOT7, ZDHHC17, SDE2, SRSF1, CASD1, SMARCAD1, NAA30, B3GALNT1, SNAP25, EDIL3, GABPA, FRS2, TRUB1, PYGO1, CELF4, BRMS1L, GOLGA8S, ERI1, EML5,
PURG, SLC16A9, SEPTIN10, GNPDA2, ZFP69, RP11-611L7.2, QKI, WDR35, MYEF2, SMARCA1, RP11-51L5.2, BBS10, SLC25A36, HSP90AB3P, RPS11P7, RANBP6, ZNF449, ZNF214, ELOVL2, PTPRD, SNAP91, KITLG, SPATA6, CTD-2561J22.2, SEPTIN7,
GSPT2, ADAMTS3, TCERG1, ST6GAL2, NFYB, TAF5, SENP6, BRIP1, PEG3, AP1S2, ETNPPL, ZNF678, HMGN1, RBM26, CCNT2, CGGBP1, UBLCP1, NRXN1, TMPO, ZIK1, ZNF548, FUBP1, RP3-405J10.5, RAB9B, KRT8P44,
TTC33, TRPC1, PAIP1, RP11-144O23.8, DSCC1, WDR36, LIN9, ASF1A, TIA1, NDFIP1, SMARCA5, CADM2, SMIM13, JARID2, ZNF311, NEMP1, BIRC2, TMEM243, CUL5, PKD2, FANCM, CBFB, CENPI, PABPC1P7, CDC27,
PMP2, POLI, ZNF334, MEX3B, RP11-478C6.6, MSANTD3-TMEFF1, ZNF260, ZBTB33, KCNA2, DIPK2A, BCLAF1, APPL1, EIF3EP1, AL121578.7, VPS26A, ZNF92, SAR1A, PTAR1, IPO7, PAX6, RP3-375P9.2, CTD-2623N2.3, SFPQ, E2F7, RP11-309P22.1,
BCAS2, NHS, ERGIC2, CCDC14, KIF11, SLC16A14, ZNF300P1, RCHY1, ZBED5, ZBED8, BIVM, BTBD8, PARPBP, INPP5F, STOX2, SLITRK6, FAM114A2, ATAD1, KIAA0408, NANP, TAFA2, PKIA, G2E3, APPBP2, HLTF
